# positive regulation of smooth muscle cell-matrix adhesion (GO:1905609)

Organism: Mus musculus
Source: miEAA, GO Annotations indirect mature

microRNAs (12):
mmu-miR-410-3p, mmu-miR-467f, mmu-miR-466n-3p, mmu-miR-344e-3p, mmu-miR-669m-3p, mmu-miR-466d-3p, mmu-miR-297b-3p, mmu-miR-344d-3p, mmu-miR-466a-3p, mmu-miR-466e-3p, mmu-miR-467g, mmu-miR-543-3p
